Organism: Homo sapiens
Source: miEAA, NPInter precursor

microRNAs (1):
- hsa-mir-137

microRNA set: RP5-1142A6.5
